TG(22:5(4Z,7Z,10Z,13Z,16Z)/o-18:0/20:5(5Z,8Z,11Z,14Z,17Z))
Homo sapiens, Harmonizome dataset HMDB Metabolites of Enzymes

Link: http://www.hmdb.ca/metabolites/HMDB55145
Set type: metabolite
Association: protein-metabolite associations by manual literature curation
Measurement: association by literature curation

Genes (34):
- APOE (apolipoprotein E)
- PNLIPRP2 (pancreatic lipase related protein 2 (gene/pseudogene))
- APOA5 (apolipoprotein A5)
- APOA1 (apolipoprotein A1)
- LIPF (lipase F, gastric type)
- MOGAT1 (monoacylglycerol O-acyltransferase 1)
- DGAT2 (diacylglycerol O-acyltransferase 2)
- CPT1A (carnitine palmitoyltransferase 1A)
- CETP (cholesteryl ester transfer protein)
- PLB1 (phospholipase B1)
- APOC3 (apolipoprotein C3)
- PNLIP (pancreatic lipase)
- CPT1B (carnitine palmitoyltransferase 1B)
- LIPA (lipase A, lysosomal acid type)
- LIPE (lipase E, hormone sensitive type)
- APOA4 (apolipoprotein A4)
- MOGAT3 (monoacylglycerol O-acyltransferase 3)
- PNPLA4 (patatin like domain 4, phospholipase and triacylglycerol lipase)
- MOGAT2 (monoacylglycerol O-acyltransferase 2)
- PNLIPRP1 (pancreatic lipase related protein 1)
- CPT2 (carnitine palmitoyltransferase 2)
- LPL (lipoprotein lipase)
- SLC27A1 (solute carrier family 27 member 1)
- LIPG (lipase G, endothelial type)
- DGAT1 (diacylglycerol O-acyltransferase 1)
- CES1 (carboxylesterase 1)
- MTTP (microsomal triglyceride transfer protein)
- P4HB (prolyl 4-hydroxylase subunit beta)
- MGLL (monoglyceride lipase)
- LIPC (lipase C, hepatic type)
- CD36 (CD36 molecule (CD36 blood group))
- PNPLA3 (patatin like domain 3, 1-acylglycerol-3-phosphate O-acyltransferase)
- APOB (apolipoprotein B)
- CEL (carboxyl ester lipase)
